Gene list: TG(18:1(11Z)/18:3(9Z,12Z,15Z)/20:3n6)
Species: Homo sapiens
Database: Harmonizome dataset HMDB Metabolites of Enzymes
Link: http://www.hmdb.ca/metabolites/HMDB49564
Set type: metabolite
Association: protein-metabolite associations by manual literature curation
Measurement: association by literature curation

Genes (34):
- APOA1 (apolipoprotein A1)
- APOA4 (apolipoprotein A4)
- APOA5 (apolipoprotein A5)
- APOB (apolipoprotein B)
- APOC3 (apolipoprotein C3)
- APOE (apolipoprotein E)
- CD36 (CD36 molecule (CD36 blood group))
- CEL (carboxyl ester lipase)
- CES1 (carboxylesterase 1)
- CETP (cholesteryl ester transfer protein)
- CPT1A (carnitine palmitoyltransferase 1A)
- CPT1B (carnitine palmitoyltransferase 1B)
- CPT2 (carnitine palmitoyltransferase 2)
- DGAT1 (diacylglycerol O-acyltransferase 1)
- DGAT2 (diacylglycerol O-acyltransferase 2)
- LIPA (lipase A, lysosomal acid type)
- LIPC (lipase C, hepatic type)
- LIPE (lipase E, hormone sensitive type)
- LIPF (lipase F, gastric type)
- LIPG (lipase G, endothelial type)
- LPL (lipoprotein lipase)
- MGLL (monoglyceride lipase)
- MOGAT1 (monoacylglycerol O-acyltransferase 1)
- MOGAT2 (monoacylglycerol O-acyltransferase 2)
- MOGAT3 (monoacylglycerol O-acyltransferase 3)
- MTTP (microsomal triglyceride transfer protein)
- P4HB (prolyl 4-hydroxylase subunit beta)
- PLB1 (phospholipase B1)
- PNLIP (pancreatic lipase)
- PNLIPRP1 (pancreatic lipase related protein 1)
- PNLIPRP2 (pancreatic lipase related protein 2 (gene/pseudogene))
- PNPLA3 (patatin like domain 3, 1-acylglycerol-3-phosphate O-acyltransferase)
- PNPLA4 (patatin like domain 4, phospholipase and triacylglycerol lipase)
- SLC27A1 (solute carrier family 27 member 1)
